Organism: Mus musculus
Source: Enrichr library ChEA 2022
Set type: target genes near binding peaks of a transcription factor in ChIP experiments
Resource: https://maayanlab.cloud/chea3/

Genes (453):
Ttll12, Ankrd11, Sytl3, Apbb1ip, Zbtb8a, Spred2, Ak5, Rab5a, Snrnp70, Ppp1r15a, Gprc5a, Klf6, Hspa4, Myl12b, Popdc3, Igf2bp3, Nptxr, Hdac2, Thap1, Brms1l, Wdr41, Zbtb9, C1galt1c1, Rad18, Nr2e3,
Stard13, Mgmt, Hnrnpu, Cdc27, Ropn1, Pcif1, Asxl2, Gpatch8, Fam180a, Aplnr, Prpf18, Fignl1, Ankrd37, Pgp, Zc4h2, Fndc3b, Kctd16, Micall2, Hexim1, Rpl6, Cul3, Fam167a, Kcnj16, Dkk3, Cabyr,
Vdr, Pdrg1, Vat1l, Fam110a, Chd7, Ccdc88a, Pamr1, Gnb1, Txnl4a, Plekhg6, Tiparp, Nrp2, Spast, Aif1l, P4ha1, Cdc7, Neurl2, Ehf, Calm2, Psap, Chmp4b, Ap1ar, Txndc11, Tcp11, Tmem87a,
Tjp1, Uqcrc1, Kif13b, Rora, Scnn1a, Kidins220, Etv5, Sod1, Grm4, Clrn1, Jdp2, Ankfn1, Sufu, Rhof, Adcy9, Lhfpl2, Ankle1, Bin1, Krr1, Arid1a, Nfyb, Nobox, Brpf3, Zbtb6, Wdr26,
Telo2, Col13a1, Ociad1, Phldb1, Fdxacb1, Rbm47, Snta1, Cpn2, Uxs1, Arf1, Sf3a3, Smtnl2, Polr3k, Ubqln1, Pcdh19, Mapk4, Cnot6, Htra3, Hexb, Muc1, Sox12, Npas2, Crk, Pcdhgc3, Epb41l1,
Bcl9, Vgll4, Coro2b, Pnrc1, Mta1, Ccr10, Unk, Ptprg, Rbm33, Dusp6, Lgals1, Ano8, Snx2, Qser1, Tob1, Itih4, Tmem125, Srd5a2, Ptp4a3, Rnf7, Fbln5, Hnrnph3, Tmem97, Adamts4, Adamtsl4,
Ezh1, Sgpp2, Fam43a, Boc, Mmp8, Plcg1, Haao, Hoxb3, Fdxr, St3gal3, Lrrc32, Mcfd2, Vti1b, Anp32a, Apoa1, Tarbp1, Daam2, Ext1, Tiam2, Glul, Cd83, Adamtsl2, Cacna2d1, Ccdc43, Ssbp2,
Tmem177, Plxnd1, Gprin3, Arap1, Med27, Ctnnb1, Zmynd11, Ing1, Tmc1, Fam89a, Pdzrn3, Nhlrc1, Frs3, Rassf4, Casr, Pou2f1, Tspan9, Zfp36l1, Bcl2l11, Itfg1, Neurog1, Aqp3, Actr3b, Pin4, Tmem18,
Dicer1, Pkdcc, Socs1, Nde1, Sox4, Atoh8, Palmd, Rusc2, Ccl2, Cep135, Agpat3, Nsun6, Capg, Slc38a3, Slc35f5, Cfb, Ccni, Kcmf1, Sulf1, Tecpr1, Ccin, Pelo, Nnat, Phlda2, Bmf,
Atg16l2, Nmur2, Scfd1, Sik1, Ubap2, Trappc6b, Atxn7l3, Slc45a1, Med17, Ppp2r5e, Ctnna3, Gga1, Cmya5, Uck2, Arhgef19, Atf6b, Tgds, Tbc1d16, Tlr5, Tor1aip1, Birc6, Rell1, Rere, Dnmbp, Qtman,
Sertad2, Btbd16, Zfp62, Vps16, Rlim, Dcaf10, Snap25, Amotl2, Pebp4, Nudt1, Asb17, Sgms1, Mucl1, Hmga1, Cdrt4, Hexim2, Arl8a, Tsn, Klk7, Atp13a2, Osmr, Ttc29, Tmem217, Mapk11, Synm,
Sccpdh, Vtcn1, Rpusd4, Bbc3, Btg1, Usp36, Mrps18a, Ube2w, Nherf1, Dhcr24, Tgfbr2, Rnf182, Nfil3, Eif4enif1, Tspan4, Rnf115, Kpna1, Acsf2, Tnfsf15, Mrpl12, Insig1, Dhrs13, Irf2bp2, Chd2, St7l,
Elf2, Dnttip1, Lrrc66, Gap43, Fbxo43, Ntn1, Copb1, Jun, Slc12a9, Slc38a12, Kit, Clmn, Elp3, Vangl1, Srgn, Fbxo2, Abcc1, Susd1, Tsga10, Aida, Lancl3, Chrdl1, Hmgb4, Ipo13, Cripto,
Manba, Clock, Abca4, Sema6a, Kank2, Slc25a12, Fnta, Net1, Cetn3, Amot, Cuedc1, Zfp36l2, Ptgis, Scube2, Cdk5r1, Chrm4, Lnx1, Ddx6, Mtf2, Chgb, Stat2, Prickle1, Cnot4, Atxn2, Lrrc4c,
Lancl2, Plekha6, Dap, Frmd4b, Sdcbp2, Lamc1, Olig3, Sec22b, Tcf21, Sfi1, Mpnd, Hmox2, Aldob, Jph2, Xirp1, Gart, Id4, Wnt2, Limd1, Preb, Col6a6, Mex3b, Tnrc18, Lrrc9, Axin2,
Nfat5, Ric8b, Pdp2, Fat2, Satl1, Pde8a, Dapk3, Ndufaf2, Arrdc3, Wasf2, Rgs3, Htra1, Stk10, Btg3, Wnt7a, Rreb1, Mylip, Eya2, Xtbd1, Kcnj6, Cux1, Nhsl2, Csf1, Adrb1, Csmd3,
Tmem176b, Erbb3, Tbc1d17, Fbrsl1, Cdk8, St6gal1, Cldn12, Dpp9, Cdk5rap2, Rilpl2, Snx25, Stk24, Sgsm3, Nr4a2, Pafah1b2, Lgmn, Bahcc1, Arfgap2, Itga2, Poll, Setd1a, Tmpo, Igf2r, Ranbp10, Hic2,
Tmco6, Cbfa2t2, Dapk1, Filip1l, Dpf1, Cbr3, P4ha2, Errfi1, Tex2, Mgst2, Dmxl1, Acp1, Fhit, Uck1, Qpct, Nedd1, Maml3, Rarb, Slc10a4, Ncor2, Pdgfc, Igsf10, Tsc22d4, Gramd1a, Hif1an,
Gng4, Fcgrt, Wdr75

Gene list: NFIB 24661679 ChIP-Seq LUNG Mouse
Study: PMID:24661679
